# positive regulation of Arp2/3 complex-mediated actin nucleation

Organism: Saccharomyces cerevisiae S288C
Source: Gene Ontology annotations
Aspect: biological process
Evidence codes: IDA direct assay; IEA electronic annotation; IMP mutant phenotype; NAS non-traceable author statement

Any process that activates or increases the frequency, rate or extent of Arp2/3 complex-mediated actin nucleation.

Genes annotated directly (9):
- ABP1 (Abp1p): involved in, IDA PMID:16824951
- ARC40 (Arc40p): involved in, IMP PMID:15485833
- CMD1 (calmodulin): involved in, NAS PMID:16824951
- CRN1 (coronin): involved in, IDA PMID:21454476; IMP PMID:21454476
- LAS17 (actin-binding protein LAS17): involved in, IDA PMID:10322115; IDA PMID:11604421; IDA PMID:12499356; IDA PMID:12814545; 2 more
- MYO3 (myosin 3): involved in, IDA PMID:11604421; NAS PMID:16824951; IEA
- MYO5 (myosin 5): involved in, IDA PMID:16824951; IMP PMID:16824951; NAS PMID:16824951; IEA
- PAN1 (actin cytoskeleton-regulatory complex protein PAN1): involved in, IDA PMID:11433303; IDA PMID:16824951; IDA PMID:17151356
- VRP1 (Vrp1p): involved in, IDA PMID:11604421; IDA PMID:16824951

Complexes and other annotated entities (2):
- Myosin class I complex, MYO3 variant: involved in, NAS PMID:16824951
- Myosin class I complex, MYO5 variant: involved in, NAS PMID:16824951

Identifier: GO:2000601
Synonyms: positive regulation of actin filament branch nucleation; positive regulation of branched actin filament nucleation
Parent terms: is a regulation of Arp2/3 complex-mediated actin nucleation; is a positive regulation of actin nucleation
Regulates: positively regulates Arp2/3 complex-mediated actin nucleation
